Organism: Mus musculus
Source: MSigDB 2026.2.Mm, Mammalian Phenotype Ontology

Members (20):
Apc, Cnbp, Cripto, Dkk1, Flrt3, Foxa2, Gdf3, Hhex, Kmt2b, Ldb1, Lias, Nodal, Otx2, Plpp3, Prdm15, Smad1, Smad2, Smad4, Tcf7l1, Zic2

Set: MP_ROSTRAL_BODY_TRUNCATION
rostral part of body truncated; typically with the caudal portion of the body relatively normal
Exact source: MP:0012157
